TBPL1 (TATA-box binding protein like 1)
Homo sapiens, ChEA3 tissue library, upper GI

Content: genes co-expressed with the factor in samples of this tissue

Co-expressed genes (300):
TAFA5, HPCA, SCCPDH, PFDN2, SH3GL3, CAMTA1, PRPH, BEX2, CUTA, CTNNA2, C18orf32, RAB6B, CCDC74BP1, GDAP1L1, SEZ6L, ZC2HC1A, CBLN2, FAM131B, MTND4P32, CIMIP2A, FSD1L, CCDC81, RPL17P20, TMEFF2, VCF1,
DLX5, UQCR11, DNAJC6, RPL12P11, NPTX1, STXBP1, PTPMT1, DRD2, NICOL1, HEBP1, TLX2, TUBB2B, CHRNA3, GNAQP1, RP11-403N16.5, AF186192.5, CHURC1-FNTB, DLX6, ROGDI, CHODL, MTERF4, ACTR10, RP1-309K20.6, VIP, CTD-3145H4.1,
HOXD4, EIF4A2P3, ELAVL4, STAC, TAFA2, RTN1, PHYHIPL, AC011742.3, SUMO1, RP4-604A21.1, RPL31P49, AC093107.7, EIF1, CEP15, MOCS2, CETN3, CHRNA7, PTRHD1, SYNGR3, CRABP1, DUSP26, KCND2, PLPPR5, TRIM71, GALNT8,
RPL12P38, ANKS1B, GLOD4, RPL12P20, DLG2, H3-3A, NOL4L, TUBA1A, MTND4P16, SCG5, NUDT7, NUDT11, SPCS2, GPR37L1, DAQB-143M3.10, AC000374.1, CIRBP, DGCR6, RP11-369K16.1, AP4M1, VAT1L, SNRPGP14, LINGO3, ARID4A, COX6C,
RPL22, DNER, USP11, UBE2V2, PIN1, ST8SIA3, KRT26, CT45A5, RP13-685P2.7, CACNA1B, BEX1, UCHL1, RAB33A, FAIM2, GAP43, DPYSL5, DNAJB1, CT45A10, GPR135, SNRPCP10, BTF3L4, SNRPCP11, ECEL1P1, CTD-2108O9.4, C19orf12,
KB-1907C4.2, AL928654.7, MAPT, MLF1, GPR19, DPY30, OR1AB1P, G6PC1, CHN1, CCHCR1, TMSB10P1, C11orf71, COMMD1, FMN2, RP11-267J23.4, AC009237.11, ZNF735, RP11-208P4.1, RPL23AP38, NREP, DYNC1LI1, SSX2, TUBB3, RP11-114H7.1, TUBB2A,
MTMR7, ZNF706, PPIAP23, FSCN3, SDF2, ZMYND10, RPL23AP75, RCBTB2, FAXDC2, AC138517.4, UQCRQ, IFT38, ECE2, RUNDC3B, TCEAL2, ARMCX1, HECW1, SEMA4F, INA, PCSK1N, OPRM1, THPO, ELOB, HPCAL4, GAGE12E,
SEC63P1, NSG1, IFT52, DLEC1, TRIP4, OLA1P2, RPS12P24, TUBB3P1, BCLAF1P2, MACROD2, BOLA2, MICOS10, TLE6, PIGBOS1, CHGB, KCNA7, SAP18, ATP5MJ, GSPT2, NLRP1, MYPOP, AC104634.3, PCDHA10, GRIA4, RP1-140J1.4,
TMEM258, TAF10, H2AZP4, BEX5, NALF1, SETP6, ZNF204P, NXF2, CCDC88A, PACRG, NCAN, RAP1GDS1, MAGED4B, MAP1B, ATP6V1G2, CPNE4, NACA4P, CISD3, AC108059.1, CFAP68, RP11-124D2.7, VAMP2, HBG1, EIF3CL, RP11-724O16.1,
RP11-667F9.1, ERLN, CR392000.1, NME5, YWHAEP7, CTD-2014B16.2, SNRPB2, CHST8, CTD-2192J16.15, NPRL2, SLC7A14, SGIP1, BSCL2, SERF1B, ALKBH7, CPNE2, CD72, NTNG2, SERF2, SH3GL2, UPF3A, CRMP1, JPH4, CLCN3, PRDX2,
CRYGS, DPM3, CTC-479C5.12, PSMG4, RPL11P5, CABCOCO1, NOP10, MAP7D2, NPFFR2, NAB2, RNF7, SNRPN, RNASEK-C17orf49, TBX3, ELAVL3, RP3-403A15.5, RBM26, POLR2J, RPL15P3, RP11-560I19.2, PAFAH1B3, RP11-697E2.6, RP1-130L23.1, FAM76A, DUSP18,
RP1-308E4.1, STMN2, ATP6V0B, LDAF1, PIGP, RPS12P21, DYNLL1, TAGLN3, RP11-259P15.1, SUB1, GNG8, MLLT11, RSPH1, RP11-468E2.2, RPL21P119, CTSLP2, KHDRBS3, TSC22D1, CYP2R1, RP11-2H8.4, CALM2, PLPPR4, CTD-2248H3.1, TVP23BP1, JAKMIP3
